candidiasis
Xenopus laevis, Alliance of Genome Resources disease annotations

An opportunistic mycosis that involves fungal infection of the mouth, throat, skin, scalp, vagina, fingers, nails, bronchi, lungs, heart and brain by Candida species, of which Candida albicans is the most common. Systemic Candida infections are usually confined to severely immunocompromised persons.

Identifier: DOID:1508
Synonyms: candidiases; disseminated candidiasis; moniliases; moniliasis
Parent terms: is a opportunistic mycosis
Child terms with annotated genes: chronic mucocutaneous candidiasis (6); vulvovaginal candidiasis (3)
Evidence codes: IEA electronic annotation

Associated genes (3):
- chit1.S (chitinase 1 (chitotriosidase) S homeolog): implicated via orthology, IEA based on CHIT1 (Hsa)
- ptx3.L (pentraxin 3 L homeolog): implicated via orthology, IEA based on PTX3 (Hsa)
- ptx3.S (pentraxin 3 S homeolog): implicated via orthology, IEA based on PTX3 (Hsa)

Further genes annotated to more specific terms (9):
mbl2.L, cxcl8a.L, cxcl8a.S, il17rc.L, mapk8.L, stat1.L, stat1.S, mapk8.S, il17rc.S
